Organism: Gallus gallus
Source: Gene Ontology annotations
Aspect: biological process
Evidence codes: IBA biological aspect of ancestor

Genes annotated directly (1):
- MPP5 (membrane palmitoylated protein 5): involved in, IBA

GO term: establishment or maintenance of polarity of embryonic epithelium
Any cellular process that results in the specification, formation or maintenance of anisotropic intracellular organization of epithelial cells in an embryo.
Identifier: GO:0016332
Parent terms: is a establishment or maintenance of cell polarity; part of morphogenesis of embryonic epithelium
